Organism: Rattus norvegicus
Source: Rat Genome Database Pathway Ontology annotations
Evidence codes: IDA direct assay; ISO sequence orthology; TAS traceable author statement

Genes annotated directly (19):
- Adsl (adenylosuccinate lyase): ISO PMID:20005278
- Adss1 (adenylosuccinate synthase 1): ISO PMID:10218106
- Adss2 (adenylosuccinate synthase 2): ISO PMID:10218106
- Ak1 (adenylate kinase 1): TAS PMID:16167529
- Ak2 (adenylate kinase 2): TAS PMID:16167529
- Ak3 (adenylate kinase 3): TAS PMID:16167529
- Ak4 (adenylate kinase 4): TAS PMID:16167529
- Ak5 (adenylate kinase 5): ISO PMID:16167529
- Atic (5-aminoimidazole-4-carboxamide ribonucleotide formyltransferase/IMP cyclohydrolase): IDA PMID:9332377; ISO PMID:20005278
- Gart (phosphoribosylglycinamide formyltransferase, phosphoribosylglycinamide synthetase, phosphoribosylaminoimidazole synthetase): ISO PMID:12450384
- Gmps (guanosine monophosphate synthase): ISO PMID:20005278
- Impdh1 (inosine monophosphate dehydrogenase 1): TAS PMID:18295529
- Impdh2 (inosine monophosphate dehydrogenase 2): TAS PMID:18295529
- Paics (phosphoribosylaminoimidazole carboxylase and phosphoribosylaminoimidazolesuccinocarboxamide synthase): TAS PMID:7742366
- Ppat (phosphoribosyl pyrophosphate amidotransferase): ISO PMID:20005278
- Prps1 (phosphoribosyl pyrophosphate synthetase 1): ISO PMID:20005278
- Prps1l1 (phosphoribosyl pyrophosphate synthetase 1-like 1): ISO PMID:20005278
- Prps2 (phosphoribosyl pyrophosphate synthetase 2): ISO PMID:20005278
- Taf9 (TATA-box binding protein associated factor 9): ISO PMID:16167529

Pathway: de novo purine biosynthetic pathway
De novo purine biosynthesis requires ten enzymatic reactions to produce inosine monophosphate (IMP). Both adenine and guanine are then derived from IMP via several reactions. Purines are synthesized as nucleosides, i.e., as bases attached to ribose. Purines can also be created synthetically.
Identifier: PW:0000867
Parent terms: is a purine biosynthetic pathway
